increased Paneth cell number
Mus musculus, Mouse Genome Informatics, Mammalian Phenotype annotations of single-gene genotypes

greater than normal numbers of the large secretory cells containing coarse granules found at the base of the crypts of Lieberkuhn in the small intestine

Identifier: MP:0013485
Synonyms: increased Davidoff cell number; increased Paneth granule cell number
Parent terms: is a abnormal Paneth cell number

Genes whose perturbation gives this phenotype (3):
- Agr2 (anterior gradient 2): Agr2<tm1.2Lpkn>/Agr2<tm1.2Lpkn> PMID:20025862
- Lpo (lactoperoxidase): Lpo<em1Zlu>/Lpo<em1Zlu> PMID:34127712
- Usp22 (ubiquitin specific peptidase 22): Usp22<tm1a(KOMP)Wtsi>/Usp22<tm1a(KOMP)Wtsi> PMID:26431380
